Organism: Homo sapiens
Source: MSigDB 2026.2.Hs, Human Phenotype Ontology

Members (16):
TNNT1 COL6A2 GTPBP2 FILIP1 HSPG2 COL12A1 MYL11 DST SCN4A RNU4ATAC MYH3 ALPK3 PPFIA3 JAG2 GNPTG KY

Gene list: HP_SHOULDER_CONTRACTURE
Shoulder contracture. Lack of full passive range of motion (restrictions in flexion, extension, or other movements) of the shoulder joint resulting from structural changes of non-bony tissues, such as muscles, tendons, ligaments, joint capsules and/or skin. [PMID:16214063, PMID:24975760, PMID:31282072]
Exact source: HP:0034665
